Gene set: ABL2
Species: Homo sapiens
Database: Harmonizome dataset Pathway Commons Protein-Protein Interactions
Description: ABL proto-oncogene 2, non-receptor tyrosine kinase. This gene encodes a member of the Abelson family of nonreceptor tyrosine protein kinases. The protein is highly similar to the c-abl oncogene 1 protein, including the tyrosine kinase, SH2 and SH3 domains, and it plays a role in cytoskeletal rearrangements through its C-terminal F-actin- and microtubule-binding sequences. This gene is expressed in both normal and tumor cells, and is involved in translocation with the ets variant 6 gene in leukemia. Multiple alternatively spliced transcript variants encoding different protein isoforms have been found for this gene. [provided by RefSeq, Nov 2009] (NCBI Entrez Gene Database, 27)
Link: http://www.ncbi.nlm.nih.gov/gene/27
Set type: interacting protein
Association: protein-protein associations from low-throughput or high-throughput protein-protein interaction data
Measurement: association by data aggregation

Genes (316):
AAK1, ABI1, ABL1, ACAD11, ACOX3, ACTB, ACTN4, ACVR1, ACVR1B, ACVR2A, ACVR2B, ADAM28, ADCK1, ADK, AFF4, AGO1, AGO2, AHRR, AHSA1, AIP, ALDOA, ALK, ALPK3, ANAPC5, ANAPC7,
ANP32A, ANXA2, AP2A1, AP2B1, AP2M1, AR, ARAF, ASAP3, ATAD3B, ATF2, ATM, ATP5F1A, ATP5F1B, ATP5F1C, ATR, AURKA, AURKB, AXL, AZI2, BCR, BLK, BMP2K, BMPR1A, BRAF, BRD3,
BRD4, BTK, C2CD5, CAD, CAMK2A, CAMK2B, CAMK2D, CAMK2G, CAMKK2, CASS4, CAT, CAV1, CBL, CBLB, CCNH, CD84, CDC37, CDK1, CDK11A, CDK12, CDK13, CDK2, CDK3, CDK4, CDK5,
CDK7, CDK9, CEBPB, CHORDC1, CHUK, CLK1, COQ8A, COXFA4L3, CRK, CSK, CSNK1A1, CSNK1A1L, CSNK1D, CSNK1E, CSNK1G1, CSNK1G2, CSNK1G3, CSNK2A1, CSNK2A2, CSNK2B, CTTN, DCK, DCTPP1, DDR1, DDX6,
DNAJB1, DNAJC7, DOK1, DOK2, DYRK1A, EDC4, EGFR, EIF2AK1, EIF2AK4, EIF3J, EPHA2, EPHA5, EPHA7, EPHB1, EPHB2, EPHB3, EPHB4, EPS15, ERBB2, ERBB3, ERBB4, FBXO38, FER, FES, FGFR1,
FGR, FKBP4, FKBP5, FKBPL, FRK, FRYL, FYN, G3BP1, GAK, GAPVD1, GFPT1, GLMN, GPX1, GRAMD1A, GRB2, GSK3A, GSK3B, HCK, HIPK1, HNRNPM, HNRNPU, HRAS, HRNR, HSP90AA1, HSP90AB1,
IGF1R, IKBKB, IKBKE, IKBKG, INPPL1, INSR, IRAK1, JAK1, JAK2, KIT, LGALS3, LIMK1, LIMK2, LRRK2, LSM14A, LYN, MAP2K2, MAP3K1, MAP3K10, MAP3K11, MAP3K2, MAP3K3, MAP3K4, MAP4K2, MAP4K3,
MAP4K5, MAPK1, MAPK10, MAPK14, MAPK15, MAPK3, MAPK6, MAPK8, MAPK9, MAPT, MARK1, MARK2, MARK3, MARK4, MED28, MELK, MERTK, MET, MLLT1, MNAT1, MPIG6B, MST1R, MTOR, NCK1, NCK2,
NEDD4, NEDD4L, NEK11, NEK9, NLK, NQO2, NTRK1, NUAK1, NUP98, OIP5, ONECUT1, PAK4, PDE4A, PDGFRB, PDHA1, PDPK1, PECAM1, PHKG2, PIK3C2A, PIK3R1, PIK3R2, PIK3R3, PIP4K2C, PKM, PKMYT1,
PKN1, PKN3, PLCG1, PLK1, PLK4, PPID, PPP5C, PRKAA1, PRKAB1, PRKAB2, PRKCA, PRKCB, PRKCD, PRKCG, PRKCQ, PRKD2, PRKDC, PSMA7, PTK2, PTK2B, PTK6, PTPN18, RAE1, RAF1, RAPGEF1,
RIN1, RIPK2, ROBO1, ROCK2, RPAP3, RPS6KA1, RPS6KA2, RPS6KA3, RPS6KA4, RPS6KA6, SACK1A, SEC16A, SGK1, SHC1, SIK2, SIK3, SIVA1, SKP1, SLK, SMYD3, SORBS2, SOS1, SOS2, SPEG, SRC,
SRRM2, SSB, STK16, STK4, STUB1, SYK, SYNE2, TANK, TAOK1, TAOK3, TARS2, TBK1, TBKBP1, TEC, TESK2, TGFBR1, TMEM94, TMX1, TNFRSF14, TNIK, TNK1, TNK2, TOMM34, TPD52L1, TRAF2,
TRIM28, TRIP10, TTBK2, TTC4, TTC9C, TTN, TUBA1B, TYK2, UBASH3A, UBASH3B, ULK3, UNC45A, UPF1, USP19, WEE1, YES1
